Relations of Homo sapiens ASAP3 in curated interaction databases, through Pathway Commons

ASAP3 interacts with ACAD11 (IntAct/BioGRID) [PMID 28514442, 33961781]; ARF6 (HPRD) [PMID 16737952]; ASAP1 (IntAct/BioGRID) [PMID 28514442, 33961781]; ASAP2 (IntAct/BioGRID) [PMID 28514442, 33961781]; BACH1 (IntAct/BioGRID) [PMID 28514442, 33961781]; CRK (IntAct/BioGRID) [PMID 19380743, 26871637, 33961781]; CRKL (BioGRID) [PMID 33961781]; ELP2 (IntAct/BioGRID) [PMID 28514442, 33961781]; GOLGA2 (IntAct/BioGRID) [PMID 28514442, 33961781]; HRAS (BioGRID) [PMID 30639242]; HSPA1A (BioGRID) [PMID 28514442, 33961781]; HSPA1B (BioGRID) [PMID 28514442, 33961781]; HSPA7 (BioGRID) [PMID 28514442, 33961781]; IKBKG (BioGRID) [PMID 28502111]; MTNR1A (IntAct/BioGRID) [PMID 26514267]; MYORG (IntAct/BioGRID) [PMID 28514442, 33961781]; NHERF4 (IntAct/BioGRID) [PMID 25416956, 32296183]; PSMD14 (BioGRID) [PMID 30745168]; RAB11FIP3 (BioGRID) [PMID 18685082]; REL (IntAct/BioGRID) [PMID 25416956, 32296183]; TCF4 (IntAct/BioGRID) [PMID 32296183]; TEPSIN (IntAct/BioGRID) [PMID 32296183]; TFCP2 (IntAct/BioGRID) [PMID 25416956]; TRIM67 (BioGRID) [PMID 36215168]; TULP3 (BioGRID) [PMID 33187986].
ASAP3 interacts with UBE3A (IntAct/BioGRID) [PMID 25416956]; XRCC5 (IntAct/BioGRID) [PMID 26496610].